microRNA set: protein targeting to mitochondrion (GO:0006626)
Species: Homo sapiens
Database: miEAA, GO Annotations indirect mature

microRNAs (440):
hsa-let-7b-5p, hsa-let-7d-5p, hsa-miR-1-3p, hsa-miR-100-3p, hsa-miR-106a-3p, hsa-miR-106a-5p, hsa-miR-106b-5p, hsa-miR-1193, hsa-miR-1199-5p, hsa-miR-1205, hsa-miR-1207-5p, hsa-miR-122-5p, hsa-miR-1224-3p, hsa-miR-1225-3p, hsa-miR-1228-3p, hsa-miR-1233-3p, hsa-miR-1233-5p, hsa-miR-1234-3p, hsa-miR-1236-3p, hsa-miR-124-3p, hsa-miR-1245b-3p, hsa-miR-1249-5p, hsa-miR-125b-5p, hsa-miR-1260a, hsa-miR-1260b,
hsa-miR-1268a, hsa-miR-1268b, hsa-miR-127-5p, hsa-miR-1273h-5p, hsa-miR-1277-5p, hsa-miR-1279, hsa-miR-128-3p, hsa-miR-1285-3p, hsa-miR-129-5p, hsa-miR-1290, hsa-miR-1296-5p, hsa-miR-1303, hsa-miR-1304-3p, hsa-miR-1306-3p, hsa-miR-130a-3p, hsa-miR-130b-3p, hsa-miR-130b-5p, hsa-miR-1321, hsa-miR-1323, hsa-miR-143-5p, hsa-miR-1468-3p, hsa-miR-148b-3p, hsa-miR-149-3p, hsa-miR-149-5p, hsa-miR-150-5p,
hsa-miR-155-5p, hsa-miR-1587, hsa-miR-15a-5p, hsa-miR-15b-5p, hsa-miR-16-5p, hsa-miR-17-5p, hsa-miR-186-3p, hsa-miR-186-5p, hsa-miR-18a-5p, hsa-miR-18b-5p, hsa-miR-1908-5p, hsa-miR-190a-3p, hsa-miR-1915-5p, hsa-miR-192-5p, hsa-miR-193a-5p, hsa-miR-193b-3p, hsa-miR-195-3p, hsa-miR-195-5p, hsa-miR-196a-5p, hsa-miR-19a-3p, hsa-miR-19b-3p, hsa-miR-200a-3p, hsa-miR-203a-3p, hsa-miR-20a-5p, hsa-miR-20b-5p,
hsa-miR-2115-3p, hsa-miR-215-5p, hsa-miR-216a-3p, hsa-miR-218-5p, hsa-miR-221-3p, hsa-miR-221-5p, hsa-miR-224-5p, hsa-miR-2276-5p, hsa-miR-2355-5p, hsa-miR-2392, hsa-miR-24-3p, hsa-miR-25-3p, hsa-miR-26a-5p, hsa-miR-26b-5p, hsa-miR-27a-3p, hsa-miR-27b-3p, hsa-miR-296-3p, hsa-miR-298, hsa-miR-29a-3p, hsa-miR-29c-3p, hsa-miR-301a-3p, hsa-miR-301b-3p, hsa-miR-302a-3p, hsa-miR-302b-3p, hsa-miR-302c-3p,
hsa-miR-302d-3p, hsa-miR-302e, hsa-miR-30a-5p, hsa-miR-30b-3p, hsa-miR-30b-5p, hsa-miR-30c-5p, hsa-miR-30d-5p, hsa-miR-30e-5p, hsa-miR-3121-3p, hsa-miR-3124-3p, hsa-miR-3127-3p, hsa-miR-3135b, hsa-miR-3136-3p, hsa-miR-3136-5p, hsa-miR-3155a, hsa-miR-3155b, hsa-miR-3156-3p, hsa-miR-3161, hsa-miR-3165, hsa-miR-3167, hsa-miR-3176, hsa-miR-3183, hsa-miR-3187-3p, hsa-miR-3187-5p, hsa-miR-3190-3p,
hsa-miR-3195, hsa-miR-32-5p, hsa-miR-3202, hsa-miR-324-3p, hsa-miR-326, hsa-miR-328-3p, hsa-miR-329-3p, hsa-miR-330-5p, hsa-miR-331-3p, hsa-miR-342-3p, hsa-miR-346, hsa-miR-34a-5p, hsa-miR-3605-5p, hsa-miR-361-5p, hsa-miR-3610, hsa-miR-3619-5p, hsa-miR-362-3p, hsa-miR-3620-5p, hsa-miR-363-3p, hsa-miR-3646, hsa-miR-3652, hsa-miR-3658, hsa-miR-3662, hsa-miR-3663-5p, hsa-miR-3665,
hsa-miR-3666, hsa-miR-367-3p, hsa-miR-3681-3p, hsa-miR-3689a-3p, hsa-miR-3689b-3p, hsa-miR-3689c, hsa-miR-370-5p, hsa-miR-372-3p, hsa-miR-373-3p, hsa-miR-374a-3p, hsa-miR-375-3p, hsa-miR-377-3p, hsa-miR-378a-5p, hsa-miR-378g, hsa-miR-3921, hsa-miR-3922-3p, hsa-miR-3926, hsa-miR-3938, hsa-miR-3941, hsa-miR-3945, hsa-miR-4253, hsa-miR-4273, hsa-miR-4279, hsa-miR-4295, hsa-miR-4301,
hsa-miR-4303, hsa-miR-4307, hsa-miR-431-5p, hsa-miR-4316, hsa-miR-4326, hsa-miR-4430, hsa-miR-4433a-5p, hsa-miR-4435, hsa-miR-4437, hsa-miR-4439, hsa-miR-4453, hsa-miR-4486, hsa-miR-4492, hsa-miR-4498, hsa-miR-449b-3p, hsa-miR-4510, hsa-miR-4513, hsa-miR-4514, hsa-miR-4523, hsa-miR-4533, hsa-miR-4538, hsa-miR-454-3p, hsa-miR-4640-5p, hsa-miR-4642, hsa-miR-4643,
hsa-miR-4653-5p, hsa-miR-4656, hsa-miR-4659a-5p, hsa-miR-4659b-5p, hsa-miR-466, hsa-miR-4663, hsa-miR-4667-3p, hsa-miR-4668-3p, hsa-miR-4675, hsa-miR-4691-5p, hsa-miR-4692, hsa-miR-4701-5p, hsa-miR-4710, hsa-miR-4716-5p, hsa-miR-4721, hsa-miR-4723-3p, hsa-miR-4723-5p, hsa-miR-4726-5p, hsa-miR-4728-5p, hsa-miR-4731-5p, hsa-miR-4735-3p, hsa-miR-4736, hsa-miR-4738-3p, hsa-miR-4738-5p, hsa-miR-4739,
hsa-miR-4741, hsa-miR-4743-3p, hsa-miR-4753-3p, hsa-miR-4755-3p, hsa-miR-4756-5p, hsa-miR-4757-5p, hsa-miR-4763-3p, hsa-miR-4768-5p, hsa-miR-4776-3p, hsa-miR-4778-5p, hsa-miR-4779, hsa-miR-4781-3p, hsa-miR-4786-3p, hsa-miR-4789-3p, hsa-miR-4789-5p, hsa-miR-483-3p, hsa-miR-484, hsa-miR-495-3p, hsa-miR-5001-5p, hsa-miR-5008-5p, hsa-miR-5011-5p, hsa-miR-502-3p, hsa-miR-502-5p, hsa-miR-503-5p, hsa-miR-504-3p,
hsa-miR-505-3p, hsa-miR-5088-5p, hsa-miR-5089-5p, hsa-miR-512-3p, hsa-miR-514a-5p, hsa-miR-515-5p, hsa-miR-516a-3p, hsa-miR-516b-3p, hsa-miR-5186, hsa-miR-5189-5p, hsa-miR-5193, hsa-miR-5195-5p, hsa-miR-5197-3p, hsa-miR-5197-5p, hsa-miR-519a-3p, hsa-miR-519b-3p, hsa-miR-519c-3p, hsa-miR-519d-3p, hsa-miR-519d-5p, hsa-miR-519e-5p, hsa-miR-520a-3p, hsa-miR-520b-3p, hsa-miR-520c-3p, hsa-miR-520d-3p, hsa-miR-520e-3p,
hsa-miR-520g-3p, hsa-miR-520h, hsa-miR-526b-3p, hsa-miR-532-3p, hsa-miR-548aa, hsa-miR-548ac, hsa-miR-548ae-3p, hsa-miR-548ag, hsa-miR-548ah-3p, hsa-miR-548ai, hsa-miR-548aj-3p, hsa-miR-548aj-5p, hsa-miR-548am-3p, hsa-miR-548ap-3p, hsa-miR-548aq-3p, hsa-miR-548at-3p, hsa-miR-548av-3p, hsa-miR-548aw, hsa-miR-548ay-3p, hsa-miR-548az-5p, hsa-miR-548ba, hsa-miR-548bb-3p, hsa-miR-548d-3p, hsa-miR-548e-5p, hsa-miR-548f-5p,
hsa-miR-548g-5p, hsa-miR-548h-3p, hsa-miR-548j-3p, hsa-miR-548m, hsa-miR-548o-3p, hsa-miR-548s, hsa-miR-548t-3p, hsa-miR-548t-5p, hsa-miR-548x-3p, hsa-miR-548x-5p, hsa-miR-548z, hsa-miR-5580-3p, hsa-miR-5587-5p, hsa-miR-5589-3p, hsa-miR-5589-5p, hsa-miR-5590-5p, hsa-miR-5680, hsa-miR-5688, hsa-miR-5693, hsa-miR-5695, hsa-miR-5698, hsa-miR-570-3p, hsa-miR-570-5p, hsa-miR-578, hsa-miR-580-3p,
hsa-miR-580-5p, hsa-miR-588, hsa-miR-593-3p, hsa-miR-593-5p, hsa-miR-599, hsa-miR-603, hsa-miR-6083, hsa-miR-6089, hsa-miR-610, hsa-miR-612, hsa-miR-6125, hsa-miR-6127, hsa-miR-6129, hsa-miR-6130, hsa-miR-6131, hsa-miR-6133, hsa-miR-615-3p, hsa-miR-615-5p, hsa-miR-619-5p, hsa-miR-627-3p, hsa-miR-628-5p, hsa-miR-6499-3p, hsa-miR-6506-5p, hsa-miR-6511b-5p, hsa-miR-653-3p,
hsa-miR-663a, hsa-miR-665, hsa-miR-668-3p, hsa-miR-670-3p, hsa-miR-671-5p, hsa-miR-6721-5p, hsa-miR-6731-3p, hsa-miR-6744-3p, hsa-miR-6751-3p, hsa-miR-6756-3p, hsa-miR-6762-5p, hsa-miR-6769b-3p, hsa-miR-6778-3p, hsa-miR-6778-5p, hsa-miR-6779-5p, hsa-miR-6780a-5p, hsa-miR-6785-5p, hsa-miR-6787-5p, hsa-miR-6792-3p, hsa-miR-6795-3p, hsa-miR-6795-5p, hsa-miR-6797-5p, hsa-miR-6799-5p, hsa-miR-6800-3p, hsa-miR-6801-5p,
hsa-miR-6808-5p, hsa-miR-6809-3p, hsa-miR-6811-5p, hsa-miR-6815-3p, hsa-miR-6818-3p, hsa-miR-6825-5p, hsa-miR-6826-3p, hsa-miR-6829-5p, hsa-miR-6833-3p, hsa-miR-6835-3p, hsa-miR-6841-3p, hsa-miR-6843-3p, hsa-miR-6845-3p, hsa-miR-6845-5p, hsa-miR-6848-3p, hsa-miR-6849-3p, hsa-miR-6853-5p, hsa-miR-6855-3p, hsa-miR-6857-3p, hsa-miR-6858-3p, hsa-miR-6860, hsa-miR-6862-5p, hsa-miR-6870-5p, hsa-miR-6873-3p, hsa-miR-6878-3p,
hsa-miR-6883-5p, hsa-miR-6887-3p, hsa-miR-6887-5p, hsa-miR-6888-3p, hsa-miR-6890-5p, hsa-miR-6893-5p, hsa-miR-6894-5p, hsa-miR-6895-3p, hsa-miR-7106-5p, hsa-miR-7107-5p, hsa-miR-7109-3p, hsa-miR-711, hsa-miR-7111-5p, hsa-miR-7150, hsa-miR-7155-3p, hsa-miR-7160-5p, hsa-miR-7162-5p, hsa-miR-761, hsa-miR-762, hsa-miR-764, hsa-miR-765, hsa-miR-7704, hsa-miR-7855-5p, hsa-miR-8056, hsa-miR-8064,
hsa-miR-8073, hsa-miR-8077, hsa-miR-8485, hsa-miR-876-5p, hsa-miR-877-5p, hsa-miR-888-3p, hsa-miR-892b, hsa-miR-92a-3p, hsa-miR-92b-3p, hsa-miR-93-3p, hsa-miR-93-5p, hsa-miR-940, hsa-miR-98-5p, hsa-miR-99a-5p, hsa-miR-99b-5p
